# intracellular chloride ion homeostasis

Organism: Homo sapiens
Source: Gene Ontology annotations
Aspect: biological process
Evidence codes: IDA direct assay; IEA electronic annotation; ISS sequence or structural similarity; TAS traceable author statement

A homeostatic process involved in the maintenance of a steady state level of chloride ions within a cell.

Genes annotated directly (2):
- SLC12A2 (solute carrier family 12 member 2): acts upstream of or within, TAS (occurs in neuron; occurs in postsynapse) PMID:16227993; ISS (occurs in astrocyte of the cerebral cortex; occurs in cerebral cortex)
- SLC12A5 (solute carrier family 12 member 5): involved in, IDA PMID:26333769

Genes annotated directly: involved in, IEA (6):
- FASLG (Fas ligand)
- TBXAS1 (thromboxane A synthase 1)
- STK39 (serine/threonine kinase 39)
- KCNQ1 (potassium voltage-gated channel subfamily Q member 1)
- WNK4 (WNK lysine deficient protein kinase 4)
- KCNE3 (potassium voltage-gated channel subfamily E regulatory subunit 3)

Identifier: GO:0030644
Synonyms: cellular chloride ion homeostasis
Parent terms: is a intracellular monoatomic anion homeostasis; is a chloride ion homeostasis
